# hsa-miR-26a

Organism: Homo sapiens
Source: miRecords validated targets

Validated targets (4):
- EZH2 (enhancer of zeste 2 polycomb repressive complex 2 subunit): PMID 18713946, 20478051
- PLAG1 (PLAG1 zinc finger): PMID 16461460
- SMAD1 (SMAD family member 1): PMID 14697198, 18197755, 17922609
- TGFBR2 (transforming growth factor beta receptor 2): PMID 16461460
